# rhabdoid tumor predisposition syndrome 2

Organism: Homo sapiens
Source: GenCC gene-disease validity submissions

Genes (1):
- SMARCA4 (SWI/SNF related BAF chromatin remodeling complex subunit ATPase 4): strong (autosomal dominant, Ambry Genetics); definitive (autosomal dominant, ClinGen) PMID:11163203 PMID:20137775; strong (autosomal dominant, Genomics England PanelApp); strong (autosomal dominant, Labcorp Genetics (formerly Invitae)) PMID:20137775 PMID:23775540; 1 more

Identifier: MONDO:0013224
